Organism: Homo sapiens
Source: miEAA, GO Annotations indirect mature

microRNAs (136):
- hsa-let-7b-5p
- hsa-miR-106b-5p
- hsa-miR-10a-5p
- hsa-miR-10b-5p
- hsa-miR-1227-5p
- hsa-miR-124-3p
- hsa-miR-1283
- hsa-miR-1285-3p
- hsa-miR-1292-3p
- hsa-miR-142-5p
- hsa-miR-1468-3p
- hsa-miR-147a
- hsa-miR-16-5p
- hsa-miR-17-3p
- hsa-miR-185-5p
- hsa-miR-192-5p
- hsa-miR-196a-3p
- hsa-miR-196a-5p
- hsa-miR-19a-3p
- hsa-miR-19b-3p
- hsa-miR-204-5p
- hsa-miR-21-5p
- hsa-miR-211-5p
- hsa-miR-215-5p
- hsa-miR-216a-5p
- hsa-miR-218-5p
- hsa-miR-24-1-5p
- hsa-miR-24-2-5p
- hsa-miR-26a-5p
- hsa-miR-26b-5p
- hsa-miR-302c-3p
- hsa-miR-30a-5p
- hsa-miR-30b-5p
- hsa-miR-30c-5p
- hsa-miR-30d-5p
- hsa-miR-30e-5p
- hsa-miR-3117-5p
- hsa-miR-3120-3p
- hsa-miR-3145-3p
- hsa-miR-3161
- hsa-miR-3187-5p
- hsa-miR-3190-5p
- hsa-miR-324-5p
- hsa-miR-329-5p
- hsa-miR-335-5p
- hsa-miR-339-5p
- hsa-miR-3616-3p
- hsa-miR-3620-3p
- hsa-miR-3667-3p
- hsa-miR-3680-5p
- hsa-miR-3926
- hsa-miR-3934-5p
- hsa-miR-3977
- hsa-miR-4252
- hsa-miR-4260
- hsa-miR-4306
- hsa-miR-4421
- hsa-miR-4422
- hsa-miR-4434
- hsa-miR-4464
- hsa-miR-4516
- hsa-miR-451b
- hsa-miR-4531
- hsa-miR-455-3p
- hsa-miR-4644
- hsa-miR-4684-5p
- hsa-miR-4699-3p
- hsa-miR-4748
- hsa-miR-4786-5p
- hsa-miR-4793-3p
- hsa-miR-4793-5p
- hsa-miR-4798-3p
- hsa-miR-4803
- hsa-miR-484
- hsa-miR-486-3p
- hsa-miR-501-5p
- hsa-miR-508-5p
- hsa-miR-513a-5p
- hsa-miR-5189-3p
- hsa-miR-5189-5p
- hsa-miR-5192
- hsa-miR-5196-3p
- hsa-miR-520f-3p
- hsa-miR-541-5p
- hsa-miR-548ag
- hsa-miR-548ai
- hsa-miR-548aj-5p
- hsa-miR-548at-5p
- hsa-miR-548av-3p
- hsa-miR-548aw
- hsa-miR-548ba
- hsa-miR-548c-3p
- hsa-miR-548f-5p
- hsa-miR-548g-3p
- hsa-miR-548g-5p
- hsa-miR-548s
- hsa-miR-548x-5p
- hsa-miR-552-3p
- hsa-miR-5587-5p
- hsa-miR-5590-3p
- hsa-miR-561-3p
- hsa-miR-5683
- hsa-miR-5699-3p
- hsa-miR-570-5p
- hsa-miR-5703
- hsa-miR-593-3p
- hsa-miR-599
- hsa-miR-612
- hsa-miR-615-3p
- hsa-miR-646
- hsa-miR-6512-3p
- hsa-miR-652-3p
- hsa-miR-661
- hsa-miR-6720-5p
- hsa-miR-6732-3p
- hsa-miR-6784-3p
- hsa-miR-6802-5p
- hsa-miR-6815-5p
- hsa-miR-6818-3p
- hsa-miR-6818-5p
- hsa-miR-6835-3p
- hsa-miR-6849-3p
- hsa-miR-6860
- hsa-miR-6862-3p
- hsa-miR-6865-3p
- hsa-miR-6865-5p
- hsa-miR-6867-5p
- hsa-miR-6870-3p
- hsa-miR-6880-5p
- hsa-miR-6895-3p
- hsa-miR-766-3p
- hsa-miR-7702
- hsa-miR-7703
- hsa-miR-9-3p
- hsa-miR-92a-3p
- hsa-miR-939-3p

microRNA set: fatty acid elongation, polyunsaturated fatty acid (GO:0034626)
